# steroid hormone biosynthetic process

Organism: Mus musculus
Source: Gene Ontology annotations
Aspect: biological process
Evidence codes: IEA electronic annotation; ISO sequence orthology

The chemical reactions and pathways resulting in the formation of any steroid hormone, naturally occurring substances secreted by specialized cells that affects the metabolism or behavior of other cells possessing functional receptors for the hormone.

Genes annotated directly (2):
- Star (steroidogenic acute regulatory protein): involved in, IEA
- Cyp11a1 (cytochrome P450, family 11, subfamily a, polypeptide 1): involved in, IEA; ISO

Further genes annotated to more specific terms (39):
Akr1c14, Akr1c6, Bmpr1b, Cacna1h, Crh, Cyp11b1, Cyp11b2, Cyp17a1, Cyp19a1, Cyp21a1, Cyp27a1, Dhrs11, Gm2044, Hsd11b1, Hsd17b1, Hsd17b12, Hsd17b2, Hsd17b3, Hsd17b6, Hsd17b7, Hsd17b8, Hsd3b1, Hsd3b2, Hsd3b3, Hsd3b6,
Hsdl1, Med1, Rdh1, Rdh16, Rdh16f2, Rdh19, Rdh8, Rdh9, Scarb1, Scp2, Srd5a1, Srd5a2, Stard3, Tspo

Identifier: GO:0120178
Parent terms: is a steroid biosynthetic process
Child terms with annotated genes: C21-steroid hormone biosynthetic process (13); androgen biosynthetic process (19); estrogen biosynthetic process (13); glucocorticoid biosynthetic process (10); mineralocorticoid biosynthetic process (5)
